Organism: Homo sapiens
Source: Harmonizome dataset DisGeNET Gene-Disease Associations
Set type: disease
Association: gene-disease associations curated from genetic association studies
Measurement: genetic association by data aggregation from genome-wide association and other genetic association studies

Genes (104):
RNASEL SULT1E1 VIP TGFB1 BLM PSIP1 CD69 NR3C1 PTK2B NHS CD9 KRT20 EIF2AK2 REN PLAU PTGS2 PRKCD AVP TMED2 TH ETV6 IFNB1 IL6 IL18 IL17F
ASIC3 HTR7 COMT CD38 IL1A MFAP1 DISC1 GDF15 HTR1A NOS2 TRPA1 NFE2L2 OAS2 ATR EMB FURIN CD14 FLNA AMPD1 RBM45 HLA-DQA1 ADIPOQ KIR3DS1 MYOG GRIK2
IFNA1 LTA DBI MTA2 FCN1 CD6 TRPM2 NTRK3 TRPM3 TPH2 ACTB GDNF HTR2A TPPP CFH KLRC2 ADCYAP1 MS4A1 IL1B NLRP3 MAP3K8 ACE GCH1 FANCM CFB
CPT2 SERPINA6 CTSB IL10 NPAS2 APRT GABPA HLA-DQB1 IFNA13 CHP1 ELANE NRSN1 ESR2 MUC1 TNF SIGLEC12 HPSE PF4 MBL2 HLA-DRB1 HTT B3GAT1 CD24 REM1 IL2
MASP2 DUT SESN1 SLC6A4

Set: Chronic Fatigue Syndrome
A syndrome that involves prolonged and severe tiredness or weariness that is unrelated to exertion, is not relieved by rest and for a minimum of six months and is not directly caused by other conditions. (Human Disease Ontology, DOID_8544)
Link: https://www.disgenet.org/browser/0/1/0/C0015674
